Organism: Drosophila melanogaster
Source: Gene Ontology annotations
Aspect: cellular component
Evidence codes: IBA biological aspect of ancestor; IDA direct assay

Genes annotated directly (5):
- Vinc (Vinculin): is active in, IBA
- Rok (Rho kinase): located in, IDA PMID:25684354
- Rho1 (Rho1): located in, IDA PMID:25684354
- Pldn (Pallidin): is active in, IBA
- zip (zipper): located in, IDA PMID:25684354

GO term: cell-cell contact zone
Extended zone of intimate apposition between two cells containing one or more types of intercellular junctions, e.g., the intercalated disk of muscle.
Identifier: GO:0044291
Synonyms: cell cell contact zone
Parent terms: is a cell-cell junction
